Organism: Homo sapiens
Source: Harmonizome dataset HMDB Metabolites of Enzymes
Set type: metabolite
Association: protein-metabolite associations by manual literature curation
Measurement: association by literature curation

Genes (34):
- APOA1 (apolipoprotein A1)
- APOA4 (apolipoprotein A4)
- APOA5 (apolipoprotein A5)
- APOB (apolipoprotein B)
- APOC3 (apolipoprotein C3)
- APOE (apolipoprotein E)
- CD36 (CD36 molecule (CD36 blood group))
- CEL (carboxyl ester lipase)
- CES1 (carboxylesterase 1)
- CETP (cholesteryl ester transfer protein)
- CPT1A (carnitine palmitoyltransferase 1A)
- CPT1B (carnitine palmitoyltransferase 1B)
- CPT2 (carnitine palmitoyltransferase 2)
- DGAT1 (diacylglycerol O-acyltransferase 1)
- DGAT2 (diacylglycerol O-acyltransferase 2)
- LIPA (lipase A, lysosomal acid type)
- LIPC (lipase C, hepatic type)
- LIPE (lipase E, hormone sensitive type)
- LIPF (lipase F, gastric type)
- LIPG (lipase G, endothelial type)
- LPL (lipoprotein lipase)
- MGLL (monoglyceride lipase)
- MOGAT1 (monoacylglycerol O-acyltransferase 1)
- MOGAT2 (monoacylglycerol O-acyltransferase 2)
- MOGAT3 (monoacylglycerol O-acyltransferase 3)
- MTTP (microsomal triglyceride transfer protein)
- P4HB (prolyl 4-hydroxylase subunit beta)
- PLB1 (phospholipase B1)
- PNLIP (pancreatic lipase)
- PNLIPRP1 (pancreatic lipase related protein 1)
- PNLIPRP2 (pancreatic lipase related protein 2 (gene/pseudogene))
- PNPLA3 (patatin like domain 3, 1-acylglycerol-3-phosphate O-acyltransferase)
- PNPLA4 (patatin like domain 4, phospholipase and triacylglycerol lipase)
- SLC27A1 (solute carrier family 27 member 1)

Gene set: TG(22:0/20:2n6/22:4(7Z,10Z,13Z,16Z))
Link: http://www.hmdb.ca/metabolites/HMDB46697
